Organism: Drosophila melanogaster
Source: Gene Ontology annotations
Aspect: biological process
Evidence codes: IBA biological aspect of ancestor; IMP mutant phenotype; ISS sequence or structural similarity

Genes annotated directly (4):
- CG11788 (uncharacterized protein): involved in, IBA
- Mau2: involved in, ISS; IBA; ISS PMID:16802858
- Nipped-B (Nipped-B): involved in, ISS
- Rbf (Retinoblastoma-family protein): involved in, IMP PMID:20551165

GO term: maintenance of mitotic sister chromatid cohesion
The process in which the association between sister chromatids of a replicated chromosome is maintained as chromosomes condense, attach to the spindle in a bipolar orientation, and congress to the metaphase plate during a mitotic cell cycle.
Identifier: GO:0034088
Parent terms: is a maintenance of sister chromatid cohesion; part of mitotic sister chromatid cohesion
